Gene set: Glioblastoma
Species: Homo sapiens
Database: Harmonizome dataset DisGeNET Gene-Disease Associations
Link: https://www.disgenet.org/browser/0/1/0/C0017636
Set type: disease
Association: gene-disease associations curated from genetic association studies
Measurement: genetic association by data aggregation from genome-wide association and other genetic association studies

Genes (2973):
GABRA1, HES1, PLA2G4A, TRAF4, ME2, MAPK8, CD70, H4C1, FHL1, CTSB, F9, DEFB126, CHUK, NEIL3, GOT1, GPD1, MMP3, SPOCK1, CCR3, DLG3, SERPINB1, SLC26A3, GBP1, CPE, IFI27,
G6PC1, KDM2A, ABCB4, SLC2A4RG, ANP32B, PHB1, USP4, PHLDA2, GYPC, BRD2, SRI, TFEB, FOLH1, FGFR2, AHI1, ERN1, NOB1, MAPK11, ITGA2, SLC7A13, PAX3, IL2, TLR9, WAS, TYMP,
KCNJ3, RAB40B, GLS, SLC7A10, NKD1, TAP1, RELA, NEK2, NUCB2, RNF139, KLRC4-KLRK1, ZFHX4, PRLR, TICAM2, TNN, MERTK, BNIP3L, RECQL4, GJA1, TFRC, MPL, PRKN, BTBD2, PDIK1L, KIF5B,
BIRC3, EXTL3, AIMP1, RAC1, CXCR1, VTN, MTFR2, MXD3, MAP3K11, RSPO2, MNX1, NUPR1, SAV1, MELK, ITGA6, IL20, UBE2I, ETFA, DMBT1, COX5B, TSC2, NPM1, DHX33, WDR11, LRIG3,
NOS2, RHOD, BRD8, HDAC2, ZHX1, APOBEC3C, ADRM1, NQO1, RAD51, PAK1, NEU3, STIM2, TRIM33, FBXO3, H4C2, SSTR4, SGK3, FHL5, EBI3, TNFRSF10A, PPP1R11, ARHGEF11, SIK1, TNFRSF1B, SDCBP,
SLAMF1, HSP90B1, CORO1C, GINS3, CHPT1, ELMO2, ANXA1, VCAM1, RIOX2, MRPL28, CD79B, TPTEP2-CSNK1E, PIK3R2, SLC38A5, TRIM28, DTX1, HOXC10, LGALS9, FANCA, DYNC1I1, CCL4, TMED7-TICAM2, CASP2, TUSC3, RNF138,
NPPA, H4C15, SOCS3, G3BP1, FLNC, PRKCB, CCRL2, ABCA1, SRGN, NDRG1, RAI14, PLAGL1, VCP, ANGPTL6, IFNA1, TRH, KMT2B, EGFR, CASP5, ADGRB3, FOS, GPR26, TBC1D9, CRH, PLP2,
NANS, ATG5, DCTN6, TEP1, NCKIPSD, TMEM59, CIC, CSPG4, GSTP1, CD151, FOLR1, APLN, TRPM7, BAK1, PKD2L1, BCL2, NEO1, MBP, TUB, HDAC3, NAPSA, CSF1, LAPTM4B, EPHA7, AGXT,
SMARCAL1, NUAK2, APAF1, RBBP4, LAG3, H3C12, UROS, STEAP3, FABP7, CSTB, RNMT, MYT1, MIP, TLR3, ALK, ASIC1, IL23A, RND1, DBN1, DBT, HGFAC, H3-3B, GATA3, SUGP1, ORAI2,
CMA1, HIF1AN, PGR, ZFP57, SARDH, CRYAB, SOX18, DIO2, STPG4, NOVA1, CREBRF, SLC2A3, CD19, COX8A, TFDP1, IGF2BP2, ENTPD1, H2BC12, ROS1, DUSP6, ASIC4, CILK1, TTYH3, KDM1B, RAF1,
BCAR1, ACACA, MYRIP, MME, LRP6, MAP1B, APPL2, CTNNB1, BCCIP, HFE, NES, SP100, IL21, CXCL12, SATB1, PTP4A3, MPC1, PRKD3, GPC1, ID4, CEP85L, FGF5, CSNK2A1, HMGB1, MPC2,
TDP1, GPR183, FOXG1, EEF2K, LGALS1, PDE1C, AQP4, CEACAM3, PIM3, CHEK1, ARG1, ST18, AKR1B1, ALDH1A1, NDRG4, MAK16, CDCA7L, TNFRSF6B, ACKR3, MMP2, VTI1A, KL, LMLN, RRAS, MDM2,
HOXB13, SDHA, ABCC4, USP1, SMAD4, AP5M1, ACE, TGFB1, XAGE3, G0S2, CDS1, GCH1, ING5, ELK4, WIF1, P2RX4, MGAT5, NOS1, CSNK1E, PLCB1, TP53I3, PAX5, CLCN3, LRIG1, HSD3B7,
S100A1, NCR2, ZNF217, EIF2AK4, MC4R, PSMD9, ME1, SMAD2, FZD6, KIT, GCLC, CARF, AHSG, FMOD, TRIT1, CCR5, RARG, SLC7A4, VAMP8, DES, C1D, NDRG2, KMT2D, IFT57, E2F3,
LGALS3, DOHH, RCAN1, HBP1, GRM1, FADD, RPL3, ANXA5, ARL4C, ORAI1, ADCYAP1R1, SMO, PSMB4, DICER1, SORT1, PSAP, BTG2, RPS11, ERAP1, APOBEC3A, SEMA6B, EPHB4, PIN1, GGCT, EPHB2,
PI3, MAOA, FSCN1, ADARB1, HLA-G, ZNF436, TNFRSF12A, STYK1, RAMP3, IMMP2L, NT5DC2, PIAS3, HSPA8, SERPINA3, PRMT2, RETN, FTO, BRCA2, SPARCL1, FRZB, PDK2, MTR, PIK3CB, PRKAR1A, CTH,
PDGFB, NINJ1, SYN1, CDK2, SMIM10L2A, CSE1L, CIP2A, DVL2, TMSB4X, SNW1, ZNF207, CD14, TNFSF4, CBX6, FOCAD, BUB3, AGRP, ULK2, GTF2H4, LPAR3, GRIA1, CHTOP, CASR, CYP17A1, ABCC1,
ZEB2, BTG1, GLS2, CEACAM7, UTRN, MT1A, SMS, ITSN1, CDC42, RELN, ABL1, STAG2, PTF1A, BCL2L2, TUBGCP2, HOXA1, PKD1, APOBEC3A_B, TLR1, LAMP1, TNFAIP3, LAMC1, NME3, LIG4, ESRRB,
SERPING1, CHAC1, FZD10, TNC, TSPO, RHOA, C9, IL11, ZBTB20, PIWIL1, PFKFB2, TMEM18, UNG, RINT1, MARK2, LIMK2, HSPB1, PDK3, DOCK7, ITGB8, TBP, LOC102724428, DLGAP3, CELF2, PLXDC1,
PTGFRN, TLE1, SYNM, CA9, MICAL2, SP1, LAMB1, HARS2, CEP55, SLC17A7, GRM3, FLNB, CTNND1, GPR55, PDCD1, TRIO, REXO1, WTAP, FCGR2A, CDKN1B, AIMP2, RNASEH2B, NOTCH4, GUK1, CMTM4,
IL2RA, HP, ESS2, KIF9, RPA1, IGSF1, SEPTIN2, KDM5A, KIF14, ODC1, ADGRA2, EIF3E, MTAP, KIR2DS2, DLK1, TUSC2, CPN1, RMDN1, CEACAM5, SMN2, ERG, SFRP1, CX3CL1, HSPB3, CDKN2C,
NUP98, TAPBP, PLK2, CAMK2G, PDGFRA, KAT5, CDKN2B, HSPA1A, PAFAH1B1, CASK, ROBO3, MXD4, CMTM1, PPP6C, ST14, LNPEP, CDH13, NHERF1, TEAD4, ASCC1, NF1, PRPS1, CKB, ANGPT2, CABP1,
DENR, SYF2, ANKS4B, PIEZO1, IL13RA2, RAB27B, TET2, SLC12A2, PTPN11, CD9, BSG, GLI3, CYB5R2, S100B, USP7, GRIK2, DAB1, CDC42BPG, IGFALS, OLR1, PDCD1LG2, NFIA, HDAC7, BMPR1A, RARRES1,
MYCN, PHLDB1, PARP3, DIAPH1, SLC16A3, FASN, CFTR, PML, SH3BP4, DECR1, HMOX2, CYB561, NOX1, AKT1, TNFSF12-TNFSF13, RPL17-C18orf32, LGALS8, LMO2, CDKN1A, NBN, PTPRZ1, PLPP3, SPINT1, NXT1, MFAP1,
NFKB2, IQGAP1, H2AX, BDKRB1, OLIG2, WNT10B, VGF, IL1B, CLIC1, RECQL, YEATS4, LBR, F11R, NTRK1, SMN1, WNT6, SIGLEC9, GATA6, APLP2, CFHR5, SETD2, KCNMA1, RPP25, PRKCI, EIF5B,
CCT5, RAB13, PRKCA, WBP2, TSC22D1, REV3L, RHPN2, FGF9, HNRNPC, SLC7A7, PSMG1, ACTG1, ADAM23, PLOD2, CCR10, ADAMTS5, MAST2, CBX7, BATF2, BAD, DGKA, RTEL1, CUL1, ACTB, SH3GL2,
CD86, CDKN2A, ITGB3, HSPA4, HCFC1, D2HGDH, PIWIL4, DCC, WNK2, FABP4, TENT4B, SLURP1, DEPP1, STK11, PTPRD, KAT8, PTGS1, FOSL1, HMOX1, DUSP1, GNRH1, CRIPTO, CTBP1, BECN1, SLC20A1,
MAZ, ALDH3A1, SLCO6A1, NRL, IDH2, IFNG, MAL, AEBP1, E2F6, LANCL2, MAPK9, IGF2BP3, BIRC6, KPNA2, OLIG1, RAN, PDXP, PDCD6IP, SGSM3, GHRHR, HOXB2, POU5F1, CHI3L1, ACSL5, NFKB1,
CD40, TUBB4A, SERPINI1, IL24, CP, STAT6, MTHFR, CLDN1, CEBPZ, ITK, GGH, IL15, H4C4, IKBKE, CAT, IL17A, HOXB4, DNM1L, DHDDS, PYGO2, ATG7, POLE4, TFAP2A, GRK3, SHC3,
PCLAF, ESPL1, MSH6, BCL2L1, PNOC, ULK3, MBD2, EFEMP1, FTH1, CAMK2B, BRD4, SFRP4, ATP6V0A2, TNFSF14, ADARB2, DYM, F2, SHH, H4C16, XAF1, MET, ZDHHC18, GHRH, BTRC, SLX4,
CCNH, RNF168, ETV4, ALOX15, PHLPP1, STC2, LEPR, F3, CXCL17, SLC52A1, IFNA17, MAN2A1, PTGR1, DCX, PRMT5, FOXP2, EPO, HLA-DQA1, HYOU1, CCT7, MTRR, IL10, CEACAM1, FKBP5, RPS27,
VAT1, POSTN, ARSA, SLC3A1, MDM4, SIRT6, MCOLN1, DYNC2H1, HSPB8, TGIF2, PDE12, S100A11, CENPU, GAS1, EGF, EGLN1, IGFBP2, FECH, TNFSF10, NOX4, ZYX, ANXA2, MARCHF9, ALG2, RABGEF1,
EIF3B, DIRAS3, YAP1, NLRP2, KLF6, ATP6AP2, SNAI1, C1QTNF8, IL5, PHF3, ELN, GRIA4, FCGR2B, PPARA, AKR1B10, CASP8, CNR1, SLC38A1, HSP90AB1, RUNX2, SLC25A16, SLC3A2, GOPC, GPRC6A, RFC4,
RMDN3, SLC12A3, MYT1L, MINDY4, SSBP2, PRKCE, CDKN3, COL18A1, DIP2A, APEX1, LCP2, SIAH2, MTPAP, MPEG1, DPF1, IGF2BP1, CCR6, MSX1, LRRC4, CD63, MAP2K1, FCGR2C, PKMYT1, BDNF, CAPNS1,
PRUNE2, SREBF1, GRN, S100A9, PUM2, DVL3, ACP1, ATMIN, KCNH1, DLGAP1, DBI, RAP1A, SOCS6, ARHGEF26, MAP2K7, RELB, GLUD1, CCL8, TES, MYL9, GK5, ENO2, LZTR1, VIM, VPS11,
ADD3, CCL20, MGP, SHPRH, CPT1C, ENPP2, GATA5, PSMC6, NAT2, SCAP, DAP3, MSH3, FAAH, TNR, S100A6, F2RL1, OCRL, NMS, DPYSL4, TET1, ETV2, FBXW7, MXI1, ADGRL4, F2R,
IRF9, ADRA2B, DNAJC5, PFKM, LAMA5, PIK3R1, RAB3A, TUG1, TMPO, DCN, PLK4, NSUN5, NAP1L1, CASP1, CXCR6, BMP2, MCRS1, CLU, ECT2, MTTP, GPNMB, HDAC5, IL13RA1, NECTIN1, PSIP1,
CCNO, CYLD, PROS1, ICOS, ADGRG1, POLR3B, ALDH1A3, SYT7, NNMT, MRPL58, CSAD, KCNH8, KCNH4, H4C9, IRS2, SLC22A10, ADGRE2, CRK, ITGA10, NPTX2, RB1CC1, SERPINA1, SNRPN, NR2F2, EMP3,
MCOLN2, CREB1, DNMT1, UQCRFS1, XRCC3, APOA4, FERMT3, HMGB3, IMPDH2, DCHS1, RASSF1, EGFLAM, EXOSC3, PDCL, VEGFA, MCM6, ELAVL1, SULT1A1, GZMM, ASS1, ENPEP, DUSP4, SEC14L2, AHNAK, MMP28,
MLH1, CNTN3, CSF2, IFIH1, ATF6, PDPK1, H3C2, ALKBH1, NLK, SCO2, TSHZ3, CNDP1, NCOR2, PDK1, SOX7, MPRIP, KCNK9, THOP1, PCBP2, SPRY1, PSMD12, ART1, LILRB1, SELPLG, RNASE3,
EIF4A3, CDK20, MPG, EVA1A, DIAPH3, SGK1, ACTN4, AMH, FOXN1, TRIM14, CLDN4, IAPP, CYC1, TCFL5, HELLS, ERBB3, JUND, HEATR3, CAV2, SALL2, DLD, SEMA3B, CEBPB, EPCAM, VEGFD,
SOX3, DLL4, EDN1, SGMS1, CTNNA3, TRAF3IP2, HLA-A, SCO1, EPHB6, MBTPS1, HOXB8, SLC46A1, HOXC9, SMAD3, CD46, CD34, ESR1, BAG1, PSMB8, PPARG, HSPA9, WIPF1, ATP1B2, UMOD, CBX3,
CAMKMT, MSI2, TRPV2, API5, RSU1, SAT1, PTGDS, AXIN1, TRMT11, PRKCG, CDH2, AKT3, CD200, PROP1, ADAM12, PRELP, GLI2, FBLN7, P2RX7, ERVW-1, SCG5, CRMP1, HSPG2, DEFB103B, ACOT7,
TP53, TUBB3, TIGAR, CDH19, TCTN1, FOSL2, SLC22A5, NR2C2, ISG20, AREG, LEF1, F10, EEF2, NOLC1, SNED1, ZMIZ1, PHF20, APCDD1, PDE4D, FER, HIC1, DRD2, MAPKAPK2, YY1, AGAP2,
DOCK4, LCMT1, S100A4, ARHGEF6, NEURL1, PTEN, COL3A1, ZBTB7A, ADAM10, CRLF3, TIMM8A, NOP2, SERPINE2, CBL, MRGPRX1, PRRT2, SNAI2, CCN4, ARHGEF2, CLN3, RPS6KA6, SYNJ1, HOXB6, ST13, NME2,
NRP1, MS4A1, SAR1A, INTS6, ADIPOQ, RBFOX1, RTN4R, MRTFA, MKNK2, MTX1, TFAM, MAP2K6, MAP4K4, SERPINH1, USP48, PCSK6, PRIMA1, TMEM168, CCK, PRMT1, RPS15A, PTK2, OPTN, NAIP, ITGA7,
POLL, GPI, AGGF1, SMUG1, YWHAZ, SPRY4, MIIP, SLIT2, TPP1, MX2, BCL3, PLEKHM2, ATR, NLRP3, EIF3M, FEN1, LGR5, SOCS1, PER3, H4C3, TSPAN17, APOD, SGMS2, GSAP, KLRK1,
MAX, MSC, SMARCA1, RASSF10, ABCB1, BHLHE40, PPP1R1C, FEZF2, DEUP1, PRKAA1, MAP3K20, TIRAP, CLTC, AIM2, IGFBP3, NAMPT, GALNT7, CAVIN1, PTPRT, ASAH1, FABP5, GRIA2, HMMR, TSPAN31, AGT,
ITGA4, TMSB10, SLC16A1, EMX2, SIL1, DEK, SPAG9, HSPD1, CD3D, EPHA3, TIMP1, SMARCA4, TCHP, CD24, TRIM48, PSD3, ADM, ALPI, SMG1, MEF2A, INTU, TRIOBP, KAZALD1, DDX56, SEMA3D,
E2F2, IL32, ATG9A, VSIG4, TPR, PNO1, THEM4, NCAM1, CTAG1B, SRSF1, RND3, GSK3B, IDH1, SDC2, RALGAPA1, MYO1C, LOC105371045, NT5C2, EPHA6, CALR, LTBP4, ATP23, ARFGEF2, GPX3, NELL1,
ZNHIT2, TXLNA, PRDM2, ZNF596, CD69, NEK8, MYBPH, RET, OCA2, IGFBP5, SLC16A4, TNFRSF10B, FAS, TAT, SORBS1, NAA30, SOD2, CSHL1, MXD1, ALCAM, GRM2, H4C11, XPC, ARHGAP24, H3-3A,
CD8B, TBPL1, PRKAB1, ATP2A2, ADAM19, PGK1, MAP1LC3B, SEC61G, TPD52L2, DDIT3, CFH, RIOK1, FSD1, LRP1B, NTS, PTPA, NUDT1, HNRNPU, RNF112, BMI1, SALL4, DHPS, CYGB, GOT2, NR1I2,
ACTR3, TRADD, MAPK14, TNFSF12, HMGA1, ELK1, EPAS1, CDK5, LTB4R, AKT2, CTSG, RBM45, NOTCH2, BMP4, HSDL2, NUP62, CXCL16, CCL13, TNS2, UPRT, ARRB1, MRPS34, HSP90AA1, STMN1, EGFL7,
TAC1, PARG, JAG2, CPS1, TENM1, MMP12, SNRPB, RTKN, TAAR1, CCT2, ENG, MRPL41, HAX1, TRAM1, CHEK2, GRK5, MED25, APC, TDO2, PLEC, GABPB1, DSC3, EFNB2, POLK, CAMTA1,
NEUROD2, LCN2, CDKL1, SLC15A3, MST1R, DLC1, SESN2, MKNK1, SMARCB1, GALR1, CCNB1, CDX2, TGM2, ATP5F1A, TSPAN8, PID1, CCT8, MUL1, DDR1, BCAT2, MAGEA2, FAP, VOPP1, WNT7B, ATF1,
BAX, S100A10, CERS2, CXCL10, SLC37A4, COX5A, ST6GAL1, KDM2B, DOCK1, C11orf65, STYXL1, CDK3, OSMR, MYC, SIN3B, TIMP3, MMP13, CARD14, HDGF, PPID, POLD1, HGF, AFDN, LHFPL3, DAPK1,
MPZL2, CD33, CA12, NHEJ1, GGT7, GFM1, TRIM3, SPPL3, CREBBP, UBAP2L, CDC25C, ASAP1, ZDHHC23, HDAC6, FAH, TNFSF13, IGFBP6, CALM1, SRPK1, FREM2, PDE5A, FRAT1, WIPF3, SUMO1, VSNL1,
CD226, FZD7, IRF5, ASAP2, AKT1S1, RAP1B, GPR42, HAUS5, GTF2H1, GAST, MTDH, DNM3, MSH4, SLC6A8, TRIM8, KRT20, RASD1, SIRT5, AGR2, NCR3, AQP8, PROCR, PSD, POU1F1, HNRNPA2B1,
ELFN2, NPAS2, IRF1, SOD1, FASLG, ZBTB16, GSTK1, ADAMTS1, CYP27B1, SOX9, ZFP42, BTF3, CSF1R, SLC1A1, B4GALNT1, H3C10, PDCD4, PDAP1, SRC, NFIB, HSPA5, NUP43, USP8, SAT2, ELOVL2,
NKIRAS2, CLEC18B, ECE1, GOLGA4, PON2, CTSS, ARNT2, CD38, S100A8, CH25H, THY1, ERVFRD-1, SKP2, CCN1, NFKBIZ, CPT1A, NRAS, TRAF6, SPRY2, MSI1, IL22, IGF1R, TERF2IP, ZBTB18, CD36,
CTHRC1, IER3, HOXB3, CHRM3, DPYSL5, JUN, CD248, LSS, RACK1, WWOX, HLA-DRA, ADA, PHF19, HOXB7, DST, JAK2, BACE1, BNIP3, HOXB9, BRCC3, ITGB1, GORASP1, DUOXA1, EP300, AJAP1,
RPS2, ZMYND11, NREP, HHAT, LTBR, PRNP, ING4, MYB, SLTM, STAB1, IL7R, CAV1, CDC25A, PTPN12, CCL5, IARS1, STMN3, HLA-B, CHD4, CCND1, CASP9, ASCL1, FCGRT, USP13, PTPRC,
TGFB2, ITGA3, ECHS1, TCN2, GSR, SYP, FOXK1, CHAT, PMEPA1, SLFN11, BBC3, HRAS, TRIB2, TGM5, EIF2AK1, TNFRSF11A, ENPP1, CD164, VTCN1, SLC27A3, ARG2, IDO1, PSMB9, CALCR, SERPINE1,
CRIPTO3, TNFRSF10C, TP53BP1, CAPN1, OPRL1, NGFR, TCF7, HIF1A, BMX, BAALC, CPEB1, ADI1, OXER1, PPP1R13L, DMXL1, CYP1B1, ADIPOR2, PTPN2, FHIT, CTSD, TNFSF13B, NFATC2, HLA-DPB1, TK1, SLFN5,
ADAMTS4, NFE2L2, MMP24, IGFBP7, PPIB, ZFP36, NR1I3, TPD52, RBM14, PDLIM5, KMT2A, GDE1, RICTOR, FGFR3, PRKCZ, LDLR, CCR2, HBEGF, NOTCH1, USF1, NOS3, TRAF2, PARK7, HPGD, PIK3R3,
SEMA3E, TMEM176A, GLIPR1, ALOX5, KDELR2, PAPOLA, SYK, CRISPLD2, LAT, CNOT1, TCF4, CRISP2, PAX7, COIL, FST, GLO1, CXCR2, BMP1, SIX3, RNF135, EIF5A2, TXN, HNF1A, SRRT, PARD3,
EMC6, EIF4EBP1, VAV3, BAG3, FYN, SPRY3, MACIR, POTEF, CTSL, E2F5, AVEN, CHAF1A, JUNB, GZMB, CDC25B, AMOTL2, CS, POLR1C, IL4R, CD22, DNER, GRM4, HPGDS, JPT1, CUX1,
LIFR, RBBP8, IFNB1, TRPA1, SIRT1, EBF3, ATM, BAAT, FOXD1, DAPK2, HDAC1, VANGL2, MARK4, MMP7, IGFBP4, AURKA, VIPR1, GDF15, DIABLO, TRIM27, ATP5F1B, BMAL1, SPARC, CXCL8, NBPF10,
MRPS30, GCLM, SOHLH1, PBK, PPP1R1A, INSM1, SLC52A2, TRIP4, NAPRT, ZNRD2, FOXO3, SART1, RANBP2, CPN2, SMPX, RIPK3, ITGA2B, PCDH8, SOX1, FLT1, NTN1, ABCC3, RAC3, SEPTIN9, YBX1,
STK17A, IDUA, OTUD4, PRDX2, TRPV1, NDN, SOS1, H3C8, CD160, PLEKHB1, SMAD1, NF2, SIX4, HEATR1, TARDBP, ARHGEF7, GSC, CTSK, GRP, SEMA4A, NDST1, HRK, CTNND2, CNTN2, PCGF1,
IL1A, BCAN, KLF4, PDCD10, CTAG1A, GLUL, IRF3, HPCAL1, H3C6, ADAR, TRIM59, CXCL11, TYK2, TNFRSF1A, TESC, WEE1, UBE2S, PNP, PPP1R2C, NUSAP1, INPP5B, DCBLD2, ATP7A, REST, TIPE3,
ITGB4, FSD1L, PPP2R5E, TGFBR1, KDM1A, MSN, RARA, ASL, FOSB, MKS1, SLC38A3, TWIST1, RBPJ, PLCG1, BGN, RPS3, GAB1, OPHN1, OXTR, PRODH, ATF5, ITGA9, KDM6B, RBMS3, CRP,
PABPC1, PPP1CA, BCL2L2-PABPN1, ACTBL2, LOX, EDNRB, FTL, SGTA, HDAC9, SPTA1, SNAP91, TRIM9, MAP1LC3A, CDC14B, PTK2B, XRCC1, CMYA5, ID2, FZD4, ANGPTL4, ILK, CYBB, TENT4A, HPR, KIF3A,
HNRNPDL, NLRP12, CCDC8, GSN, SLC5A5, WLS, BIRC5, KIF11, TREH, RNASEH2A, HLA-E, MMP15, PBX3, RASL10A, HOXA13, NECTIN4, BTK, NUDT21, HECTD1, ASPM, MYD88, XPO1, STAT2, SUZ12, PFN1,
SLC1A5, DLGAP5, CYP4B1, RASGRP3, SRY, MLH3, PTBP3, COL4A3, BCL2L12, CLK2, SLC9A9, TUBGCP3, COMMD3-BMI1, VANGL1, AHCY, PI15, INSR, KNG1, HLA-DRB1, RPS6KA2, PLG, MRC1, FPR1, BHLHE41, HOXA11,
MMP1, NELL2, TTC4, HMGA2, TSC1, ATRX, GLUD2, CTCF, PDGFRB, RRM2, EXO1, MTOR, PSG2, RRBP1, STK26, INPP5K, DPYSL2, RPS6, CDK1, EDN3, PFKFB4, SMAD7, TRIB3, HDAC4, TNS3,
BUB1B, VDR, NEK9, GAS6, AZIN2, RAB38, CCT3, ANGPTL3, FDFT1, STIM1, CD68, MAGED4, ETS1, C1QTNF1, CXCR4, POLDIP2, RMDN2, ADGRE5, HACD1, RUNX3, CEP350, TLCD3B, HEPACAM, RMC1, PVR,
GKN1, PJA1, HSPA1B, TMED7, MCL1, NAA25, ANOS1, RPL17, FAM107A, NCR1, CYP2A7, VWF, SCYL1, TFPI2, NANOG, H3C3, TRMT61A, CACNA1F, PDPN, EZR, GGPS1, BCL2L11, LGI1, IPO8, DHCR24,
AJUBA, DOCK9, CNP, SOX5, CBFA2T2, PDK4, MSR1, ABCC8, CTLA4, AHR, ZCCHC8, SMC1A, HOXC11, PTPN14, FGF1, TERF1, SPAG4, ERBB2, ROCK1, PHF5A, PAEP, EIF4G2, SRGAP1, RALBP1, FDPS,
MMP16, EPHA2, FGF13, DAG1, BCHE, EIF3A, ERRFI1, ZNF654, SAGE1, RXFP1, CAD, RPL5, GLB1, TPT1, NUMB, CD58, YES1, ANO1, H4C8, FOXP1, KDM6A, TRIM13, CYP46A1, TAFAZZIN, GDNF,
LNX1, SST, CD40LG, AMELX, LGMN, EIF2AK2, NR2E1, LPAR2, STAT3, BCL2A1, MAPKAP1, PXN, RARRES2, WDTC1, HK1, THBS1, OPRM1, CCNA2, RPS20, SNAI3, PPT1, TPI1, PIK3C2B, EPHA4, NDUFA13,
PRKCD, LY96, CMTM3, TREM2, SEPTIN4, PPP1R15A, TRPC3, LRIG2, TIGIT, SHC1, SAMSN1, BRCA1, ERCC1, PTN, H3C7, CPEB4, NEU4, MAPK3, SOAT1, ERBB4, GAPDH, SRSF3, RYBP, RNF41, USP10,
TFG, CBR1, HERC5, ZMYND10, CPB2, CFLAR, ITGA5, PRKDC, GIPC1, TOP1, SLC7A5, ACP3, METTL3, APLNR, IL1RN, UGCG, DKK1, CREB3L2, TACR1, SLC25A3, PDLIM1, COL17A1, HNRNPL, RIN2, CSTA,
IRF7, HLA-C, NEFL, PAM, IFNA13, DIO1, INSRR, NCK1, MMP25, REG3A, SEMA6A, MAGT1, SLC1A3, LAMA2, ITCH, SLC22A3, TPM3, ADGRE3, ACTR5, DRD5, RAD18, RASGRF1, KBTBD7, CDKN1C, FZD2,
ARF1, ARHGEF28, IRAK1, CASP7, KIF4A, PREX1, ITGB5, CAMK2A, PCDH10, MEOX2, GFAP, NGF, CHRM2, FOXA1, MTSS1, MACF1, IL18R1, SCNN1A, XIAP, HIPK2, FOXD4L4, PKD2, ANTXR2, PINK1, SIRT3,
LIN28A, NRP2, MAP3K2, NAB2, SPHK1, CD93, IL31RA, HJURP, AR, CDK6, SLC4A1, LRRFIP1, FUT4, SLC7A11, HM13, ST8SIA1, CDH1, TERF2, CD99, PRSS55, ASPA, KIF5C, CYP2B6, LIMK1, SQSTM1,
SUCLG1, RHBDD1, ITPRID2, RHOC, PAX6, SKI, GATA4, CAST, GALNT14, CDH11, PLK5, TYROBP, DCK, TPX2, CCL2, SRPK2, OGA, PHF14, ADAM8, CDO1, ATP7B, NOC2L, ETS2, IGF1, APOA1,
USP26, SEPTIN14, DKK3, ARHGAP26, FA2H, SREBF2, POLR2F, EPOR, CALM2, DUSP26, SETMAR, CIB1, PLPP1, EFNA2, STAT5A, NT5E, MAOB, PPARGC1A, KLRC3, VDAC1, TTK, TMEM71, RPL35A, TYR, ITGAM,
CSNK2A2, SERP1, SLN, LMNA, SOX11, DSTN, MAGEA1, MPO, TOP2B, SERPINF1, SULF1, MIF, MAPK8IP2, ANKRD36B, ANXA7, TAS2R38, TACC1, CCHCR1, KLF9, POU2F1, FNDC3B, DUOX1, NRG1, LGALS3BP, ATAD2B,
BCR, NIF3L1, MRGPRX3, PDCD6, ABCG2, PODXL, KCNA5, SEPTIN7, OPCML, H4C14, CD8A, KYNU, L2HGDH, KCNH2, CD163, DAXX, GOLPH3, TRIM11, UHMK1, TNFRSF19, PLXNA2, PDE4A, FGFR1, PITX1, HOXB5,
TUSC1, DPF2, CCNE1, ING1, VEGFC, IL16, AHSA1, GRAP2, PDGFC, IKBKB, RWDD3, RFX1, ELL2, DBH, PTPN1, TNF, CHSY1, RCOR1, ARF4, ADRA1A, HOXA9, AGO2, TGFA, FOXP3, CCL18,
MGAT1, ADAMTSL4, LRP1, SOX4, NR1D2, LIF, ASIC2, POLD4, MKI67, DPP3, RAVER2, PMEL, HMGB2, PSMD2, CD1C, PYCARD, CREB3, SPP1, HILPDA, ENO1, CTCFL, CBS, H4C13, SPAST, KHSRP,
SRL, SOS2, COL16A1, HRG, PRMT8, ANGPT1, FUS, HEY1, TF, GUCY2F, TGFBR2, IRS1, RHBDF1, MUC4, CRTC2, CCL3, NFATC1, NMI, GSTM1, MMUT, MCTS1, TRPC6, SPATA2, PRAP1, CYP2E1,
ALPP, FOXO1, SAG, QKI, SPHKAP, MMP9, LTBP1, CAPN2, IL22RA1, PTPRF, DLG4, NTN4, TRIP6, PTPN6, FBXO16, CSF3, DCT, EMP2, WWTR1, EIF2AK3, KHDRBS1, AQP1, COL11A2, HK2, CIMAP3,
MSLN, SYT1, NGB, DUSP2, AQP9, COPS6, INA, STX1A, BUB1, SULF2, TFF3, TKT, FAN1, APRT, A1BG, PFKFB3, GRPR, DGKZ, GPM6B, LGR6, SPINT2, CCT6A, PLD2, CCNG2, PLEK,
ASPG, PPIF, SERPINB6, MAGEA3, SYBU, HTR7, MGMT, PIK3CG, DYRK1A, TSHZ1, TRIM45, CCR1, ENTPD5, EPN3, PRDX1, ESD, CDK4, MAP2K3, FAT1, PMS2, MZB1, STC1, TOP2A, MRGPRX4, ADAM9,
JMJD6, PAK4, ITIH4, PLAUR, ANKDD1A, MAP3K21, ARFGEF1, GATA2, ADCYAP1, ANGPT4, GPR37L1, TCF3, GNL3, PARP1, POLG2, NUCLEOLIN, DLX2, ALDH7A1, SEMA3C, ARHGAP21, UHRF1, B3GAT1, TSPAN33, LEP, SPHK2,
OPN1SW, PCYT1A, CDC7, PGAM1, COX7A2, RIPK1, EMC10, TLK2, SLC9A1, PI4K2A, CITED4, CEBPA, GLI1, MIA, COL4A1, HHIP, CA2, PRKAA2, MPP1, ABCA13, CDC42BPA, CD274, TEAD1, EBP, BCL2L13,
HLA-DQB1, VEGFB, GJA3, TNKS, TCP1, CD47, PKM, DAAM1, MARCKS, TMEM135, ATP1A1, PLAAT4, CEBPD, PDGFA, VNN2, H4C6, MIB1, CXCL14, FLT4, ACTG2, ZHX2, DIRAS1, SMARCA2, USP3, TUBA1B,
ESR2, MT3, RIGI, SUB1, MACC1, MSH2, MYBL2, IGF2, LRRC59, H4C5, RIOX1, FOXM1, IFNA2, TAF1L, NEU1, ELAVL2, RIPK2, SLC5A2, ADGRB1, SAA1, PDIA6, HNF4A, DGKI, LAPTM5, BHLHE22,
DYRK2, ROMO1, WNK1, PMS1, UBA3, BTC, STAT5B, RGCC, PLAU, GDF2, GML, RPS15, VPS51, EFNB3, PTCH1, ANGPTL2, CXADR, NKD2, ROBO1, C6orf47, OIP5, CDK7, IL34, CRKL, MATK,
SLC12A4, ATG4B, PTPRZ2, HAVCR2, PLOD3, CCL3L3, PHYHIPL, SLC12A9, GNB3, PIP4K2A, CDC20, AMFR, SPG7, CTNNA1, VPS4A, SLC8A2, PIK3CA, APOE, MST1, GMFB, REN, NRGN, EZH2, RNF123, PPP1R13B,
EMP1, LAMA3, AURKB, USP9X, STS, CCDC6, CD44, TEK, HOXC6, ACTC1, VASN, IL6, BEX2, TFR2, ULK4, ATN1, STKLD1, ACTL8, NFAT5, HOXD9, RHOB, BRMS1L, STIP1, ZNF22, TACSTD2,
UGP2, TACC3, NR4A2, LDHA, GOLM1, PPP1R1B, EFNB1, MAD1L1, MAGED4B, SOX2, L1CAM, ST8SIA4, CCN2, TIMP4, H3C11, BCAT1, FGF2, FLT3, WNT3A, EIF4E2, PHF6, PGF, CADM1, MT1E, NIBAN2,
UBE2C, TRPM2, MMP11, CXCL6, PTPRU, TM7SF2, PTGS2, RBBP5, PRL, MEFV, NEDD4L, BDH2, MALT1, RUNX1, SLC2A1, PATZ1, ARHGAP1, CALM3, RPS6KB1, CDK9, FN1, NTSR1, CANX, SNCA, DDB2,
ACACB, CST3, DRAM1, KITLG, P4HB, YWHAG, MMRN1, EPHA1, S1PR5, ERCC2, PEA15, ROR2, TGFBI, BRS3, ZWINT, H4C12, TMPRSS13, NFKBIA, IMP3, REG1A, RAD54L, PTHLH, ITGAE, MAF1, GPS2,
AIFM1, HOXB1, RAD51AP1, FSTL1, ICAM1, BEX1, TRAF1, ULBP3, S1PR1, RB1, MCAT, TSGA13, PRKD1, CD109, ADIPOR1, POMGNT1, GLIS2, CCL22, SELP, PLEK2, NR4A1, GADD45A, MARCKSL1, FDXR, NPY,
CASP3, EPS8, ALKBH2, JAG1, CALCRL, SNAPC2, CXCR3, SIRT2, CD28, KLF8, UPF1, VRK1, GJB6, CD74, ABCC5, PLXNA4, ARR3, RPS6KA1, ALB, ENDOG, PCNA, LRG1, UCN, PRKD2, CLEC5A,
CAPG, CCL21, RAC2, TERT, DEGS1, RPS6KA3, TNMD, CDK18, TAX1BP3, IL13, GNAS, CXCL9, TRIM44, SKA1, TIMP2, ACAT1, DCTN4, ANO6, GNRHR, E2F1, NLGN3, CCND2, GAB2, IL17RD, GFPT1,
NOTCH3, MICA, RRAD, WNT5A, TNFRSF13B, TRAP, CCL11, POTEM, RIOK2, TET3, DEFB103A, SYNJ2, NOG, MVP, HLA-F, ATP1A3, HOPX, MPST, KLK6, PANK2, CISH, SPZ1, PROM1, GPR158, MAP2,
PIK3CD, XRCC6, LCN1, OSM, MMP19, PPIA, TLR4, TLR2, SIM2, CAP1, DCDC2, NEDD8, CALCA, ISLR2, LARP4B, DDX3X, AMOT, SRRM2, TP73, APOB, TYMS, RPL36A, PTBP2, TINAGL1, FLT3LG,
SMIM10L2B, ADAM17, RTL10, CBLL2, ID1, UBE2N, POLE, PPP1R12C, SLC25A23, MAP3K1, TXNIP, NOX5, RECK, GADL1, USP5, MYH2, FGL2, AIF1, ELF4, RANBP6, AXIN2, ACSS2, CHD7, BRAF, GPR65,
RBM3, CCND3, SH3GL3, ARAF, ABCB6, BACH1, FADS2, SLC35F1, NCOR1, ROCK2, ASIC3, ADAMDEC1, NEDD9, LRRC8A, RPL8, LASP1, LPAR1, KAT2B, KLK4, MYOM2, TSPAN7, HPSE, EIF4E, PIM1, CHST15,
SEL1L, RAD51B, SLC25A37, BMP7, MAPK1, EDNRA, CYP19A1, GALR2, CNBP, SWAP70, FOXC2, IL4, TGFB3, CMAS, SLC16A8, KRAS, RAB3GAP1, CCR7, CNTF, KMT2E, TBX2, RSPO3, CDSN, B3GNT5, DNM2,
MSMB, SLC39A9, ATF3, TRMT6, HOXD10, USP15, RBL2, ULBP1, MT-CO2, PDIA3, MAP3K7, SCGB3A1, CD276, ANG, LAMC2, SEMA3A, ATAD3A, CX3CR1, GAL, NR0B2, RGR, DDX6, HSF1, SLC18A1, LRRN2,
PTBP1, PTPN3, SMR3B, AXL, HNRNPA1, DPP4, BCL6, ZBTB35, WNT2, LPA, BMPR1B, ATF4, KDR, TRPM8, DNMT3A, KPNB1, FKBP4, MMP14, IGSF8, CCN3, IL7, FGFR4, APP, H3C1, KRIT1,
METAP2, FBP1, EPHA8, INPPL1, RAB25, CUL3, FGF7, GPR151, TRAP1, CHL1, TNFRSF9, PLK1, CPOX, ZEB1, PROX1, RASA1, PIK3C3, TRIM24, EGR1, SDC1, ABO, SFRP2, CDH5, TYRP1, LYN,
SIAH1, C4BPA, PSAT1, RDX, PICK1, EIF5A, IL17B, UGDH, NPAS3, TKTL1, MUC13, C12orf75, CRYZ, ZAR1, FHL2, GSTT1, VCL, CYP27A1, PECAM1, EREG, DFFB, HOXA10, CHD5, RNF19A, SOX17,
AICDA, KLF16, PRC1, KAT6A, NOP53, RCC2, STAT1, GABPA, AKAP1, SYNE1, SLC22A8, CMTM2, CLDN5, NME1, STING1, WT1, SLC67A1, HSPB2, H3C4, MDK, ITGAV, ALKBH5, MAPKAPK3
